Organism: Escherichia coli K-12
Source: Gene Ontology annotations
Aspect: molecular function
Evidence codes: IDA direct assay

Genes annotated directly (3):
- pliG: enables, IDA PMID:20734102
- ivy: enables, IDA PMID:11278658
- mliC: enables, IDA PMID:18369469

GO term: lysozyme inhibitor activity
Binds to and stops, prevents or reduces the activity of lysozyme.
Identifier: GO:0060241
Parent terms: is a enzyme inhibitor activity
